GOBP_REGULATION_OF_MITOCHONDRIAL_ATP_SYNTHESIS_COUPLED_ELECTRON_TRANSPORT
Mus musculus, MSigDB 2026.2.Mm, GO biological process

regulation of mitochondrial ATP synthesis coupled electron transport

Exact source: GO:1905446

Members (5):
Ccnb1, Ndufa4l2, Fmc1, Cdk1, Dnajc15
